Organism: Homo sapiens
Source: miEAA, NPInter mature

microRNAs (22):
- hsa-miR-10b-3p
- hsa-miR-122-3p
- hsa-miR-125b-2-3p
- hsa-miR-149-3p
- hsa-miR-150-3p
- hsa-miR-2053
- hsa-miR-221-3p
- hsa-miR-33a-3p
- hsa-miR-409-3p
- hsa-miR-4268
- hsa-miR-4297
- hsa-miR-455-3p
- hsa-miR-486-3p
- hsa-miR-505-3p
- hsa-miR-516a-3p
- hsa-miR-516b-3p
- hsa-miR-548a-3p
- hsa-miR-548c-3p
- hsa-miR-548t-5p
- hsa-miR-615-3p
- hsa-miR-617
- hsa-miR-96-5p

microRNA set: DYNC1H1
